TG(20:3n6/14:1(9Z)/20:4(5Z,8Z,11Z,14Z))
Homo sapiens, Harmonizome dataset HMDB Metabolites of Enzymes

Link: http://www.hmdb.ca/metabolites/HMDB53738
Set type: metabolite
Association: protein-metabolite associations by manual literature curation
Measurement: association by literature curation

Genes (34):
- MOGAT1 (monoacylglycerol O-acyltransferase 1)
- LIPG (lipase G, endothelial type)
- PLB1 (phospholipase B1)
- PNLIP (pancreatic lipase)
- P4HB (prolyl 4-hydroxylase subunit beta)
- DGAT2 (diacylglycerol O-acyltransferase 2)
- MGLL (monoglyceride lipase)
- PNPLA3 (patatin like domain 3, 1-acylglycerol-3-phosphate O-acyltransferase)
- APOA5 (apolipoprotein A5)
- CES1 (carboxylesterase 1)
- PNLIPRP1 (pancreatic lipase related protein 1)
- SLC27A1 (solute carrier family 27 member 1)
- CPT2 (carnitine palmitoyltransferase 2)
- LIPA (lipase A, lysosomal acid type)
- LIPC (lipase C, hepatic type)
- MOGAT3 (monoacylglycerol O-acyltransferase 3)
- LPL (lipoprotein lipase)
- APOC3 (apolipoprotein C3)
- CETP (cholesteryl ester transfer protein)
- CD36 (CD36 molecule (CD36 blood group))
- MOGAT2 (monoacylglycerol O-acyltransferase 2)
- CPT1B (carnitine palmitoyltransferase 1B)
- PNLIPRP2 (pancreatic lipase related protein 2 (gene/pseudogene))
- LIPF (lipase F, gastric type)
- MTTP (microsomal triglyceride transfer protein)
- APOA4 (apolipoprotein A4)
- LIPE (lipase E, hormone sensitive type)
- APOB (apolipoprotein B)
- APOE (apolipoprotein E)
- DGAT1 (diacylglycerol O-acyltransferase 1)
- PNPLA4 (patatin like domain 4, phospholipase and triacylglycerol lipase)
- CPT1A (carnitine palmitoyltransferase 1A)
- APOA1 (apolipoprotein A1)
- CEL (carboxyl ester lipase)
